Gene set: Congenital factor X deficiency ORPHA:328
Species: Homo sapiens
Database: Enrichr library Orphanet Augmented 2021
Set type: genes associated with a disease
Resource: http://www.orphadata.org/

Genes (101):
C8A, DPT, NR0B2, COL5A2, MXRA8, ARSL, SELENOP, FGG, BGN, VTN, KARS1P2, ALB, PDGFRB, THPO, PPP1R3C, SERPINA4, SERPINA7, AMBP, TEAD3, HPX, FGA, TNS2, MFAP4, APOC3, FNDC4,
ANGPTL8, ANGPTL2, PKDCC, AGTR1, CHRD, ITIH3, SHBG, FZD4, COL1A2, APOB, C1R, GC, C6, PLA2G12B, ISLR, PLPP3, F11, ADH1A, GPC6, COL1A1, AHSG, SSTR1, RBP4, HSPB6, MRGPRF,
C1QTNF1, KCNJ8, APOA1, MOCS1, LAMB2, PCOLCE, BHMT2, TMEM37, RASL12, RARRES2, C1QTNF5, CPZ, SERPINA5, COL3A1, SMARCA1, ADAMTS2, PTPN21, FN1, C1S, SLC2A2, SOD3, PTH1R, TTR, FMOD, F10,
NTF3, FRZB, AGT, FTCD, F7, LMOD1, APOA5, MASP1, LUM, CXCL12, SLC38A4, RGN, TSPAN9, ACOX2, IGF2, SHC2, RAMP2, NES, TBX3, F2, TM6SF2, UNC93A, AOX1, OLFML3, SMLR1,
COL6A1
